# 5-diphosphoinositol pentakisphosphate 1-kinase activity

Organism: Nakaseomyces glabratus CBS 138
Source: Gene Ontology annotations
Aspect: molecular function
Evidence codes: IEA electronic annotation

Catalysis of the reaction: ATP + 1D-myo-inositol 5-diphosphate pentakisphosphate = ADP + 1D-myo-inositol bisdiphosphate tetrakisphosphate.

Genes annotated directly (1):
- VIP1 (inositol polyphosphate kinase VIP1): enables, IEA

Identifier: GO:0033857
Parent terms: is a diphosphoinositol pentakisphosphate kinase activity
